Organism: Homo sapiens
Source: ChEA3, GTEx co-expression library
Content: the 300 genes whose expression follows the factor's most closely across GTEx samples

Co-expressed genes (300):
ZCCHC8 CEP95 PPP6R3 GMEB2 SH3BP5-AS1 PRPF3 KDM4B WDR33 YJU2B MAU2 ZNF7 ZNF140 EPB41L1 POLG2 ABR DPP10 PAXBP1 TMEM14A DDX27 GRIA3 ZNF606 ZNF44 SF1 ZNF577 METTL3
DDX31 CDK13 GLRB ELFN2 RAP2A RBM39 GNB1 AFG3L1P NRG3 WSB2 DDX56 FNBP4 PPP4R3A CDK5 CDK2AP1 CCDC174 INO80D PPP2R2B ZNF75A ARF3 PCF11 KCNQ3 SRSF4 CCNT1 ARNT2
SLC2A13 PDZD11 NFRKB ZNF417 GAPVD1 METTL25B ANKHD1 TRMT44 NRCAM SZT2 SDHAP1 CLASRP ZBED5 RAB6A KRI1 PNMA8B PNMA2 DDX39B PLPPR5 ZNF256 C2orf80 CTNND2 GRM7 RAD51-AS1 MDM4
COX6A1 NCAM2 C1orf216 THY1 PCDH10 CDH8 MAP1A NUTF2 ZNF211 PPFIA2 DCX ZNF384 KCTD16 ORC2 YWHAH ZNF551 SMIM45 TIAL1 N4BP2L2 NIPBL POLM BRPF1 SETDB1 CTNNA2 TMEM147-AS1
PTPRN2 BRINP2 ZNF776 ACIN1 BRD4 RTN4 FGF13 ASPNAT SNPH RAB6B PRXL2B FXYD7 HHIPL1 AK5 DIPK1A DDAH1 MED17 ITPK1 UCKL1 VSTM2A CHN1 DHX16 XAB2 CLK2 CACNG3
ZNF263 CLIP2 DIDO1 CSPG5 NRSN1 DPF1 CAMK2N1 LRRC4C ZNF783 B4GALT2 UNK NCS1 AKT2 TOP3B ADGRB2 ASTN1 FOXG1 ZNF266 LRRC4B LRP5L DACH2 SPRYD3 GRIN2B ZNF808 DCLK2
NRSN2 ZNF550 WDR73 CSMD3 FAM149A HNRNPH1 MAPK10 ARHGEF9 ZNF335 SERPINI1 AGAP1 AKAP17A PCDH9 NECAB1 ADGRB1 PIGX FAIM2 DHX38 PRKACB SRI STK32C SLC35F1 ATL1 FAM171A1 ILF3
SCOC RBM5 OMG IDS HABP4 AP1S1 KCNIP1 CCNL2 BCL2L11 YWHAB SNX32 PLPPR3 SMIM10L2B MAP2 RTN3 SCAF4 SMIM10L2A ADGRA1 JAKMIP1 PLPPR4 CALM3 PAPOLG LINGO1 CPSF7 CSMD2
PHYHIPL STOML1 AKAP8 VSTM2A-OT1 CDK3 ITM2C PRP4K ITPKA LINC01122 UBE2V2 UCHL1 SCAMP1 KCNF1 PAN2 LMO4 RPL32P3 ADGRL3 PALM WDR27 JPH3 ITSN2 ACOT7 GAD1 GABRA2 CASKIN1
FAM171B ATCAY CADM2 NUP85 CDK11A PLCB1 HSD11B1L WDR59 PMS2P3 GNAQ B4GAT1 PSMD10 SHISA9 EFNB3 MAML1 BAALC RBM19 SRSF5 TMEFF1 NORAD ITFG1 KIAA0930 TUT4 NSF PRKAR1B
GUCY1B1 NFX1 E4F1 SERP2 ZNF202 ARL6IP1 PCYT1B ZNF791 GABRA3 CSRNP3 SHISA7 PFN2 CHRNB2 ZNF548 PIANP ZNF773 SRRM1 CIT LSAMP SMC5 NABP2 MGAT5B PI4KB NGRN GPR45
CNOT3 FAM81A TAGLN3 MARCHF7 ATP6V1E1 GNAO1 BRSK1 VPS41 KIN FRMPD4 SLC6A1 PPP2R2C GTPBP2 LIN28B-AS1 SHC3 ATAD2B NPIPB4 LRTM2 CFLAR ANKS1B PCID2 FKBP1B LRFN5 RORB TPRG1L

Transcription factor: ZNF274 (zinc finger protein 274)
